# immunodeficiency 120

Organism: Drosophila melanogaster
Source: Alliance of Genome Resources disease annotations
Evidence codes: IEA electronic annotation

A combined T cell and B cell immunodeficiency that is characterized by the onset of recurrent upper and lower respiratory tract infections in early childhood and that has material basis in homozygous or compound heterozygous mutation in the POLD1 gene on chromosome 19q13.

Associated genes (1):
- PolD1 (DNA polymerase delta subunit 1): implicated via orthology, IEA based on POLD1 (Hsa)

Identifier: DOID:0061086
Parent terms: is a autosomal recessive disease; is a combined T cell and B cell immunodeficiency
